Organism: Mus musculus
Source: Alliance of Genome Resources disease annotations
Evidence codes: IEA electronic annotation

Associated genes (1):
- Acr (acrosin prepropeptide): implicated via orthology, IEA based on ACR (Hsa)

Disease: spermatogenic failure 87
A spermatogenic failure characterized by total fertilization failure due to inability of mutant sperm to penetrate the zona pellucida that has material basis in homozygous mutation in the ACR gene on chromosome 22q13.33.
Identifier: DOID:0070586
Synonyms: SPGF87
Parent terms: is a autosomal recessive disease; is a spermatogenic failure
